GOMF_U2_SNRNA_BINDING
Homo sapiens, MSigDB 2026.2.Hs, GO molecular function

U2 snRNA binding

Exact source: GO:0030620

Members (6):
SF3B3 COIL ISG20 LSM2 SNRPA1 RO60
